Relations of Homo sapiens DVL3 in curated interaction databases, through Pathway Commons

DVL3 interacts with AAK1 (IntAct/BioGRID) [PMID 27173435]; ABT1 (IntAct/BioGRID) [PMID 32296183]; ACTR3 (BioGRID) [PMID 34079125]; ADAP1 (IntAct/BioGRID) [PMID 25416956]; AGPS (BioGRID) [PMID 34079125]; AKAP17A (IntAct/BioGRID) [PMID 32296183]; ANKFY1 (BioGRID) [PMID 34079125]; ANKRD36B (IntAct/BioGRID) [PMID 32296183]; AP3M1 (IntAct/BioGRID) [PMID 32296183]; APP (IntAct) [PMID 32814053]; AQR (IntAct/BioGRID) [PMID 28514442, 33961781]; ATL3 (IntAct/BioGRID) [PMID 26496610]; AXIN1 (IntAct/BioGRID/HPRD) [PMID 12805222, 20128690, 22682247]; B2M (IntAct) [PMID 20064372]; BAHD1 (IntAct/BioGRID/HPRD) [PMID 16189514, 32296183]; BEND7 (IntAct/BioGRID) [PMID 32296183]; BHLHE40 (IntAct/BioGRID) [PMID 32296183]; C1orf35 (IntAct/BioGRID) [PMID 32296183]; C8orf33 (IntAct/BioGRID) [PMID 21900206]; CANX (IntAct/BioGRID) [PMID 29568061]; CBX8 (IntAct/BioGRID) [PMID 32296183]; CC2D2A (IntAct/BioGRID) [PMID 26638075]; CCDC12 (IntAct/BioGRID) [PMID 28514442, 33961781]; CCDC33 (BioGRID) [PMID 32296183]; CCDC88A (IntAct/BioGRID) [PMID 27173435].
DVL3 interacts with CCNK (IntAct/BioGRID) [PMID 16189514]; CCNL1 (IntAct/BioGRID) [PMID 32296183]; CD300A (HPRD) [PMID 16189514]; CDC5L (IntAct/BioGRID) [PMID 28514442]; CDH1 (BioGRID) [PMID 25468996]; CDYL2 (IntAct/BioGRID) [PMID 32296183]; CENPJ (IntAct/BioGRID) [PMID 26638075]; CEP120 (IntAct/BioGRID) [PMID 26638075]; CEP128 (IntAct/BioGRID) [PMID 26638075]; CEP135 (IntAct/BioGRID) [PMID 26638075, 34079125]; CEP164 (IntAct/BioGRID) [PMID 22863007]; CEP19 (IntAct/BioGRID) [PMID 26638075]; CEP44 (IntAct/BioGRID) [PMID 26638075]; CEP57L1 (IntAct/BioGRID) [PMID 32296183]; CEP70 (IntAct/BioGRID) [PMID 32296183]; CEP76 (IntAct/BioGRID) [PMID 32296183]; CLK1 (IntAct/BioGRID) [PMID 32296183]; CNOT7 (BioGRID) [PMID 29395067]; CNOT9 (BioGRID) [PMID 29395067]; COMT (IntAct) [PMID 32814053]; CRNKL1 (IntAct/BioGRID) [PMID 28514442, 33961781]; CSNK1D (IntAct/BioGRID/HPRD) [PMID 16189514, 25416956]; CSNK1E (IntAct/BioGRID/HPRD) [PMID 10535959, 25416956, 25910212, 32296183]; CSNK2A1 (IntAct/BioGRID/HPRD) [PMID 10806215, 28514442, 32296183, 33961781]; CT45A10 (IntAct/BioGRID) [PMID 32296183].
DVL3 interacts with CT45A3 (IntAct/BioGRID) [PMID 32296183]; CT45A5 (BioGRID) [PMID 32296183]; CTBP1 (BioGRID) [PMID 36688959]; CTNNB1 (BioGRID/HPRD) [PMID 10806215]; CYLD (BioGRID) [PMID 20227366]; CYSRT1 (IntAct/BioGRID) [PMID 32296183]; DAB2 (IntAct/BioGRID/HPRD) [PMID 12805222]; DDX54 (BioGRID) [PMID 32296183]; DIDO1 (IntAct/BioGRID/HPRD) [PMID 16189514]; DPPA2 (IntAct/BioGRID/HPRD) [PMID 16189514]; DVL1 (IntAct/BioGRID/HPRD) [PMID 10330181, 32296183]; DVL2 (IntAct/BioGRID) [PMID 24643799, 28514442, 31340145, 33961781, 36398662]; DYRK1A (IntAct) [PMID 35914814]; DYRK2 (IntAct) [PMID 32707033]; EEA1 (IntAct/BioGRID) [PMID 29568061]; EGLN3 (BioGRID) [PMID 26972000]; EIF1B (IntAct/BioGRID) [PMID 32296183]; EIF3D (IntAct/BioGRID) [PMID 32296183]; ENKD1 (IntAct/BioGRID) [PMID 10688190, 19447967]; EPB41L4A (BioGRID) [PMID 33961781, 34079125]; EYA4 (IntAct/BioGRID) [PMID 27173435]; EZR (IntAct/BioGRID) [PMID 29568061]; FAM120C (BioGRID) [PMID 29395067]; FAM13C (IntAct/BioGRID) [PMID 25416956]; FAM90A1 (IntAct/BioGRID) [PMID 32296183].
DVL3 interacts with FARS2 (IntAct/BioGRID) [PMID 32296183]; FGF16 (IntAct/BioGRID) [PMID 32296183]; FLACC1 (IntAct/BioGRID) [PMID 32296183]; FOXK1 (IntAct/BioGRID) [PMID 28514442, 33961781]; FOXK2 (IntAct/BioGRID) [PMID 28514442, 33961781]; FUZ (IntAct) [PMID 30026307]; FZD8 (BioGRID) [PMID 31286874]; GADD45GIP1 (IntAct/BioGRID) [PMID 32296183]; GBF1 (BioGRID) [PMID 31519766]; GOLGA1 (BioGRID) [PMID 34079125]; GRN (IntAct) [PMID 32814053]; HDAC1 (BioGRID) [PMID 34709266]; HIPK2 (BioGRID) [PMID 28455968]; HOMER3 (IntAct/BioGRID) [PMID 32296183]; HOMEZ (BioGRID) [PMID 23718855]; HOXA5 (IntAct/BioGRID) [PMID 32296183]; HOXC5 (IntAct/BioGRID) [PMID 32296183]; HOXC8 (IntAct/BioGRID) [PMID 32296183]; HSPA1A (BioGRID) [PMID 32687490]; HSPA1B (BioGRID) [PMID 32687490]; HSPA7 (BioGRID) [PMID 32687490]; HUWE1 (BioGRID) [PMID 24643799]; INO80B (IntAct/BioGRID) [PMID 32296183]; ISY1 (IntAct/BioGRID) [PMID 28514442, 33961781]; ITCH (BioGRID) [PMID 22826439, 28455968].
DVL3 interacts with JPH3 (IntAct) [PMID 32814053]; KAT7 (IntAct/BioGRID/HPRD) [PMID 16189514, 31515488]; KAZN (IntAct/BioGRID) [PMID 32296183]; KCNE3 (BioGRID) [PMID 33961781]; KCTD10 (IntAct/BioGRID) [PMID 32296183]; KCTD7 (IntAct/BioGRID) [PMID 32296183]; KDM1A (BioGRID) [PMID 34079125, 34709266]; KIF1B (IntAct) [PMID 32814053]; KLF1 (IntAct/BioGRID) [PMID 32296183]; KLF15 (IntAct/BioGRID) [PMID 32296183]; KLF3 (IntAct/BioGRID) [PMID 25416956]; KLF4 (IntAct/BioGRID) [PMID 32296183]; KLHL12 (IntAct/BioGRID/HPRD) [PMID 16189514, 16547521, 32032490, 32296183]; LENG8 (IntAct/BioGRID) [PMID 32296183]; LNX1 (IntAct/BioGRID/HPRD) [PMID 16189514, 29892012]; LONRF1 (IntAct/BioGRID) [PMID 32296183]; LRRFIP2 (IntAct) [PMID 15677333]; LRRK2 (IntAct/BioGRID) [PMID 19625296]; LUZP4 (IntAct/BioGRID) [PMID 32296183]; LY6H (IntAct/HPRD) [PMID 16169070]; MAB21L3 (IntAct/BioGRID) [PMID 32296183]; MAGEB4 (IntAct/BioGRID) [PMID 32296183]; MAGOHB (IntAct/BioGRID) [PMID 32296183]; MAPT (BioGRID) [PMID 36634849]; MARK2 (HPRD) [PMID 11433294].
DVL3 interacts with MATN2 (IntAct/BioGRID) [PMID 21988832]; MBD1 (IntAct/BioGRID) [PMID 21653829]; MEX3A (BioGRID) [PMID 36614043]; MEX3B (BioGRID) [PMID 29395067]; MST1R (IntAct/BioGRID) [PMID 35384245]; NDN (IntAct/BioGRID) [PMID 32529326]; NFYA (IntAct/BioGRID) [PMID 32296183]; NKD1 (IntAct/BioGRID/HPRD) [PMID 11274398, 32296183]; NOL12 (IntAct/BioGRID) [PMID 25416956]; NR2C2 (BioGRID) [PMID 30463901]; NTRK1 (BioGRID) [PMID 25921289]; NUMA1 (BioGRID) [PMID 24469800]; NXF1 (IntAct/BioGRID) [PMID 25416956]; NXF2 (IntAct/BioGRID) [PMID 28514442, 33961781]; NXF2B (IntAct/BioGRID) [PMID 28514442, 33961781]; NXN (IntAct/BioGRID) [PMID 28514442, 33961781]; OBSL1 (IntAct/BioGRID) [PMID 28514442, 31343991, 33961781]; ODF2 (IntAct/BioGRID) [PMID 26638075]; PATZ1 (IntAct/BioGRID) [PMID 32296183]; PCBP1 (BioGRID) [PMID 27684187]; PCBP3 (IntAct/BioGRID) [PMID 28514442]; PHF19 (IntAct/BioGRID) [PMID 32296183]; PHF21A (BioGRID) [PMID 34709266]; PHLPP1 (BioGRID) [PMID 33397691]; PIK3CB (IntAct/BioGRID) [PMID 21900206].
DVL3 interacts with PITX1 (IntAct/BioGRID/HPRD) [PMID 16189514, 32296183]; PLAGL2 (IntAct/BioGRID) [PMID 32296183]; PLEC (IntAct/BioGRID) [PMID 27173435]; PLK1 (IntAct/BioGRID) [PMID 25659891, 32707033]; PLN (IntAct/BioGRID) [PMID 21988832]; PNKP (IntAct/BioGRID) [PMID 32296183]; PPIE (IntAct/BioGRID) [PMID 28514442, 33961781]; PPM1A (IntAct/HPRD) [PMID 10644691]; PPP1R16B (IntAct/BioGRID) [PMID 32296183]; PPP2CA (HPRD) [PMID 10644691]; PRICKLE1 (IntAct/BioGRID) [PMID 17030191]; PRKAA2 (IntAct/BioGRID) [PMID 32296183]; PRKN (BioGRID) [PMID 35256949]; PRPF18 (IntAct/BioGRID) [PMID 32296183]; PRPF3 (IntAct/BioGRID/HPRD) [PMID 16189514]; PRPF31 (IntAct/BioGRID) [PMID 32296183]; PRPF38A (IntAct/BioGRID) [PMID 32296183]; PRPS1 (IntAct) [PMID 32814053]; PRR13 (IntAct/BioGRID) [PMID 32296183]; PRR20A (BioGRID) [PMID 32296183]; PRR20B (BioGRID) [PMID 32296183]; PRR20C (BioGRID) [PMID 32296183]; PRR20D (IntAct/BioGRID) [PMID 32296183]; PRR20E (BioGRID) [PMID 32296183]; PSME3 (IntAct/BioGRID) [PMID 32296183].
DVL3 interacts with PSMF1 (IntAct/BioGRID) [PMID 10688190, 19447967]; RASSF10 (IntAct/BioGRID) [PMID 24366813]; RASSF9 (IntAct/BioGRID) [PMID 24366813]; RBM15B (IntAct/BioGRID) [PMID 32296183]; RBM39 (IntAct/BioGRID) [PMID 32296183]; RCOR1 (BioGRID) [PMID 34709266]; RHOG (BioGRID) [PMID 31871319]; RHOJ (BioGRID) [PMID 31871319]; RNF151 (IntAct/BioGRID) [PMID 32296183]; RNF43 (BioGRID) [PMID 32965059, 34702444]; RPL11 (IntAct/BioGRID) [PMID 32296183]; RPS10 (IntAct/BioGRID) [PMID 21900206]; RRP8 (IntAct/BioGRID) [PMID 32296183]; RWDD2B (IntAct/BioGRID) [PMID 25416956]; SAP30L (IntAct/BioGRID) [PMID 32296183]; SEC24B (IntAct/BioGRID) [PMID 27173435]; SEC61B (BioGRID) [PMID 32788342]; SEPTIN10 (BioGRID) [PMID 34079125]; SHFL (IntAct/BioGRID) [PMID 32296183]; SIRT1 (IntAct/DIP) [PMID 20439735]; SNCA (BioGRID) [PMID 36634849]; SNIP1 (IntAct/BioGRID) [PMID 32296183]; SNW1 (IntAct/BioGRID) [PMID 28514442, 33961781]; SNX22 (IntAct/BioGRID/HPRD) [PMID 16189514, 32296183]; SNX27 (BioGRID) [PMID 34315543].
DVL3 interacts with SORBS3 (IntAct/BioGRID) [PMID 32296183]; SQSTM1 (BioGRID) [PMID 34079125]; SSX2IP (IntAct/BioGRID) [PMID 26638075]; STAU1 (BioGRID) [PMID 36232890]; STIL (IntAct/BioGRID) [PMID 26638075, 34079125]; STOM (IntAct/BioGRID) [PMID 25416956]; SUV39H1 (IntAct/BioGRID) [PMID 32296183]; SYF2 (IntAct/BioGRID) [PMID 28514442, 33961781]; SYT6 (IntAct/BioGRID) [PMID 25416956, 32296183]; SYTL4 (IntAct/BioGRID) [PMID 32296183]; TAGLN (IntAct) [PMID 32774160]; TBPL1 (IntAct/BioGRID) [PMID 32296183]; TCEA2 (IntAct/BioGRID) [PMID 32296183]; TCEANC (IntAct/BioGRID) [PMID 32296183]; TFG (IntAct/BioGRID) [PMID 32296183]; THAP7 (IntAct/BioGRID) [PMID 32296183]; TIPARP (BioGRID) [PMID 35439318]; TJP2 (BioGRID) [PMID 34079125]; TLE5 (IntAct/BioGRID) [PMID 32296183]; TNFAIP8L1 (IntAct/BioGRID) [PMID 16189514, 32296183]; TNP1 (IntAct/BioGRID) [PMID 32296183]; TRAF2 (IntAct/BioGRID) [PMID 32296183]; TRIM25 (BioGRID) [PMID 29117863]; TRIM41 (IntAct/BioGRID) [PMID 32296183]; TRIM54 (IntAct/BioGRID) [PMID 31391242].
DVL3 interacts with TSN (IntAct/BioGRID) [PMID 32296183]; TSPYL1 (BioGRID) [PMID 32296183]; TSPYL6 (IntAct/BioGRID) [PMID 32296183]; TUBG1 (IntAct/BioGRID) [PMID 29568061]; UBE2D2 (IntAct/BioGRID) [PMID 27173435]; UNK (BioGRID) [PMID 29395067]; UTP3 (IntAct/BioGRID) [PMID 25416956]; VANGL1 (IntAct/BioGRID/HPRD) [PMID 15456783, 28514442, 33961781]; VANGL2 (IntAct/BioGRID) [PMID 28514442, 33961781]; VAX1 (IntAct/BioGRID) [PMID 32296183]; WARS2 (HPRD) [PMID 16189514]; WDR25 (IntAct/BioGRID) [PMID 32296183]; WDR83 (IntAct/BioGRID) [PMID 28514442, 33961781]; WFS1 (IntAct) [PMID 32814053]; WT1 (IntAct/BioGRID) [PMID 10688190, 19447967, 21900206, 27229929]; WWOX (BioGRID) [PMID 24550385]; WWP1 (BioGRID) [PMID 34139860]; WWTR1 (IntAct/BioGRID) [PMID 20412773]; XAB2 (IntAct/BioGRID) [PMID 28514442, 33961781]; XPA (IntAct/BioGRID) [PMID 32296183]; XPO1 (BioGRID) [PMID 26673895]; YTHDC1 (IntAct/BioGRID) [PMID 25416956, 32296183]; ZBTB24 (IntAct/BioGRID) [PMID 32296183]; ZBTB26 (IntAct/BioGRID) [PMID 32296183]; ZBTB47 (IntAct/BioGRID) [PMID 32296183].
DVL3 interacts with ZBTB48 (IntAct/BioGRID/HPRD) [PMID 16189514, 32296183]; ZBTB8A (IntAct/BioGRID) [PMID 32296183]; ZFP57 (IntAct/BioGRID) [PMID 32296183]; ZNF165 (IntAct/BioGRID) [PMID 32296183]; ZNF2 (IntAct/BioGRID) [PMID 32296183]; ZNF264 (IntAct/BioGRID) [PMID 25416956, 32296183]; ZNF319 (IntAct/BioGRID) [PMID 32296183]; ZNF408 (IntAct/BioGRID/HPRD) [PMID 16189514, 32296183]; ZNF417 (IntAct/BioGRID) [PMID 32296183]; ZNF441 (IntAct/BioGRID) [PMID 32296183]; ZNF444 (IntAct/BioGRID) [PMID 32296183]; ZNF497 (IntAct/BioGRID) [PMID 32296183]; ZNF512B (IntAct/BioGRID) [PMID 15231748]; ZNF552 (IntAct/BioGRID) [PMID 32296183]; ZNF581 (IntAct/BioGRID) [PMID 32296183]; ZNF648 (IntAct/BioGRID) [PMID 32296183]; ZNF696 (IntAct/BioGRID) [PMID 32296183]; ZNF697 (BioGRID) [PMID 25416956]; ZNF699 (IntAct/BioGRID) [PMID 32296183]; ZNF71 (IntAct/BioGRID) [PMID 32296183]; ZNF764 (IntAct/BioGRID) [PMID 32296183]; ZNF774 (IntAct/BioGRID) [PMID 32296183]; ZNF775 (IntAct/BioGRID) [PMID 32296183]; ZNF792 (IntAct/BioGRID) [PMID 32296183]; ZNF821 (IntAct/BioGRID) [PMID 32296183].
DVL3 interacts with ZNF837 (IntAct/BioGRID) [PMID 32296183]; ZRSR2 (IntAct/BioGRID) [PMID 32296183]; ZSCAN21 (IntAct/BioGRID) [PMID 32296183]; ZSCAN22 (IntAct/BioGRID) [PMID 32296183]; ZSCAN25 (IntAct/BioGRID) [PMID 32296183].